Gastrointestinal infection
Homo sapiens, DisGeNET, all sources

UMLS: C4082764
Class: Disease or Syndrome

Score below 0.1, mostly text-mined (17):
- SNCA (synuclein alpha)
- CLCN5 (Cl-/H+ antiporter 5)
- HBEGF (heparin binding EGF like growth factor)
- CXCR3 (C-X-C motif chemokine receptor 3)
- IGFBP7 (insulin like growth factor binding protein 7)
- IL1B (interleukin 1 beta)
- ITGAX (integrin subunit alpha X)
- GNE (glucosamine (UDP-N-acetyl)-2-epimerase/N-acetylmannosamine kinase)
- ODC1 (ornithine decarboxylase 1)
- PIGR (polymeric immunoglobulin receptor)
- STAT4 (signal transducer and activator of transcription 4)
- ATG5 (autophagy related 5)
- FBLN5 (fibulin 5)
- TNFRSF13B (TNF receptor superfamily member 13B)
- PADI4 (peptidyl arginine deiminase 4)
- IL22 (interleukin 22)
- PPP1R42 (protein phosphatase 1 regulatory subunit 42)
